# MAPKAPK5 (MAPK activated protein kinase 5)

Organism: Homo sapiens
Source: KEA3, STRING.bind library
Content: physical partners from STRING

Interacting proteins (15):
DNAJB1 KALRN MAPK1 MAPK11 MAPK12 MAPK13 MAPK14 MAPK15 MAPK3 MAPK4 MAPK6 MAPK7 PARK7 SEPTIN7 YWHAE
